Organism: Mus musculus (genes given as human orthologs)
Source: Harmonizome dataset MPO Gene-Phenotype Associations
Set type: phenotype
Association: gene-phenotype associations from phenotyping studies of knockout mice
Measurement: association by various assays depending on phenotype

Genes (36):
- RAPGEF1 (Rap guanine nucleotide exchange factor 1)
- PECAM1 (platelet and endothelial cell adhesion molecule 1)
- PLEC (plectin)
- PALLD (palladin, cytoskeletal associated protein)
- PTK2 (protein tyrosine kinase 2)
- S1PR1 (sphingosine-1-phosphate receptor 1)
- PPM1A (protein phosphatase, Mg2+/Mn2+ dependent 1A)
- SGPL1 (sphingosine-1-phosphate lyase 1)
- DCBLD2 (discoidin, CUB and LCCL domain containing 2)
- SOX10 (SRY-box transcription factor 10)
- SDC4 (syndecan 4)
- EHD1 (EH domain containing 1)
- CLIC4 (CLIC family member 4)
- CYLD (CYLD lysine 63 deubiquitinase)
- FLNB (filamin B)
- ZFAND5 (zinc finger AN1-type containing 5)
- SYNE2 (spectrin repeat containing nuclear envelope protein 2)
- TGS1 (trimethylguanosine synthase 1)
- ILK (integrin linked kinase)
- FNDC3B (fibronectin type III domain containing 3B)
- ITGB1 (integrin subunit beta 1)
- WDPCP (WD repeat containing planar cell polarity effector)
- NCOA3 (nuclear receptor coactivator 3)
- MAP3K1 (mitogen-activated protein kinase kinase kinase 1)
- SCHIP1 (schwannomin interacting protein 1)
- FZR1 (fizzy and cell division cycle 20 related 1)
- APPL1 (adaptor protein, phosphotyrosine interacting with PH domain and leucine zipper 1)
- MRC2 (mannose receptor C-type 2)
- EGFR (epidermal growth factor receptor)
- ARID5B (AT-rich interaction domain 5B)
- ZYX (zyxin)
- CD22 (CD22 molecule)
- RAPH1 (Ras association (RalGDS/AF-6) and pleckstrin homology domains 1)
- MTSS1 (MTSS I-BAR domain containing 1)
- ARPC3 (actin related protein 2/3 complex subunit 3)
- RHOB (ras homolog family member B)

Gene set: decreased cell migration
reduced or slower movement of cells from one site to another, often occurring during developmental or chemotactic processes (Mammalian Phenotype Ontology, MP_0011805)
Link: http://www.informatics.jax.org/searches/Phat.cgi?id=MP:0011805
